Phenotype: vesicovaginal fistula
Species: Mus musculus
Database: Mouse Genome Informatics, Mammalian Phenotype annotations of single-gene genotypes
Description: an abnormal fistulous tract extending between the bladder and the vagina, with resulting leakage of urine into the vaginal cavity
Identifier: MP:0011829
Parent terms: is a abnormal urinary bladder morphology; is a abnormal vagina morphology

Genes whose perturbation gives this phenotype (1):
- Hoxa13 (homeobox A13): Hoxa13<Hd>/Hoxa13<Hd> PMID:10569982
